Charcot-Marie-Tooth disease type 2
Mus musculus, Alliance of Genome Resources disease annotations

A Charcot-Marie-Tooth disease characterized by abnormalities in the axon of the peripheral nerve cell.

Identifier: DOID:0050539
Synonyms: Charcot-Marie-Tooth disease, type II; Charcot-Marie-Tooth, type 2; hereditary motor and sensory neuropathy Guadalajara neuronal type; hereditary motor and sensory neuropathy Okinawa type; hereditary motor and sensory neuropathy type 2; hereditary motor and sensory neuropathy type II
Parent terms: is a Charcot-Marie-Tooth disease
Child terms with annotated genes: Charcot-Marie-Tooth disease axonal type 2JJ (1); Charcot-Marie-Tooth disease type 2KK (1); Charcot-Marie-Tooth disease type 2B1 (1); Charcot-Marie-Tooth disease type 2J (1); Charcot-Marie-Tooth disease type 2I (1); Charcot-Marie-Tooth disease type 2B (1); Charcot-Marie-Tooth disease axonal type 2T (1); Charcot-Marie-Tooth disease type 2R (1); Charcot-Marie-Tooth disease, axonal type 2W (2); Charcot-Marie-Tooth disease axonal type 2F (1); Charcot-Marie-Tooth disease type 2D (1); Charcot-Marie-Tooth disease type 2E (1); Charcot-Marie-Tooth disease axonal type 2K (2); Charcot-Marie-Tooth disease type 2Y (1); Charcot-Marie-Tooth disease axonal type 2P (1); Charcot-Marie-Tooth disease axonal type 2Q (1); Charcot-Marie-Tooth disease axonal type 2S (1); Charcot-Marie-Tooth disease axonal type 2U (1); Charcot-Marie-Tooth disease axonal type 2L (4); Charcot-Marie-Tooth disease axonal type 2O (1); Charcot-Marie-Tooth disease axonal type 2X (1); Charcot-Marie-Tooth disease axonal type 2N (1); Charcot-Marie-Tooth disease axonal type 2V (1); Charcot-Marie-Tooth disease type 2B2 (1); Charcot-Marie-Tooth disease axonal type 2CC (1); Charcot-Marie-Tooth disease axonal type 2Z (2); Charcot-Marie-Tooth disease axonal type 2C (2); autosomal dominant distal hereditary motor neuronopathy 2 (4); Charcot-Marie-Tooth disease type 2DD (6); Charcot-Marie-Tooth disease type 2EE (1); Charcot-Marie-Tooth Disease, Type 2A (3)
Evidence codes: IEA electronic annotation

Associated genes (7):
- Dars2 (aspartyl-tRNA synthetase 2 (mitochondrial)): implicated via orthology, IEA based on DARS2 (Hsa)
- Rab7 (RAB7, member RAS oncogene family): implicated via orthology, IEA based on RAB7A (Hsa), Rab7 (Dme)
- Mfn1 (mitofusin 1): implicated via orthology, IEA based on Marf (Dme)
- Mfn2 (mitofusin 2): implicated via orthology, IEA based on MFN2 (Hsa), Marf (Dme), mfn2 (Dre)
- Cox18 (cytochrome c oxidase assembly protein 18): implicated via orthology, IEA based on COX18 (Hsa)
- Insc (INSC spindle orientation adaptor protein): implicated via orthology, IEA based on INSC (Hsa), insc (Dme)
- Gars1 (glycyl-tRNA synthetase 1): implicated via orthology, IEA based on GlyRS (Dme), gars1 (Dre)

Further genes annotated to more specific terms (38):
Aars1, Arhgap19, Atp12a, Atp1a1, Atp1a2, Atp1a3, Atp1a4, Atp4a, Bag3, Cryaa, Cryab, Dhtkd1, Dync1h1, Gdap1, Hars1, Hars2, Hspb1, Hspb2, Hspb8, Ighmbp2, Jph1, Kif1b, Lmna, Lrsam1, Mars1,
Mme, Morc2a, Morc2b, Mpv17, Mpz, Naglu, Nefh, Nefl, Pnkp, Spg11, Trim2, Trpv4, Vcp
